PSMA8
Homo sapiens, Harmonizome dataset Pathway Commons Protein-Protein Interactions

proteasome (prosome, macropain) subunit, alpha type, 8.  (NCBI Entrez Gene Database, 143471)

Link: http://www.ncbi.nlm.nih.gov/gene/143471
Set type: interacting protein
Association: protein-protein associations from low-throughput or high-throughput protein-protein interaction data
Measurement: association by data aggregation

Genes (97):
PSMB8, ELOC, RBX1, PSMB5, SUFU, BUB1B, PSMA4, UBA52, RELA, PSMA5, PRICKLE1, CDC23, PSMC3, SKP1, PSME3, PSMB7, CDC20, ITCH, ANAPC2, PPP2R5B, PSMC2, PSMB1, CUL1, PSMB2, BTRC,
ANAPC10, OAZ1, PSMC1, MAD2L1, ANAPC11, PPP2R5A, HNRNPD, UBE2D1, RPS27A, PSMC4, PSMD3, CDC27, PSMD6, CUL3, PSMA6, PPP2R1B, AMER1, TNKS2, PSMA2, NFKB1, PSMA3, AXIN1, PPP2R5C, OAZ2, PPP2CB,
BUB3, PPP2R5E, PSMD7, NUMB, PSMD2, PSMD14, APC, PPP2R1A, GSK3B, TNKS, REL, UBE2C, VIM, XBP1, ELOB, RNF146, CUL5, GLI3, CDK1, UBE2E1, PPP2CA, HECW1, OAZ3, PSMC5, UBC,
SMURF2, PSMD8, FZR1, PSMB4, CDC16, PPP2R5D, PSMA7, PSMB3, PSMA1, PSMC6, MDM2, ANAPC1, ANAPC7, PSMB6, UBB, SNCA, CDC26, KLHL12, ANAPC5, CSNK1A1, PSMD13, ANAPC4
